Organism: Caenorhabditis elegans
Source: WormEnrichr library Coexpression Predicted GO Biological Process 2018
Set type: genes predicted for the term from their co-expression with genes already linked to it

Genes (199):
aagr-1, aagr-2, abhd-3.1, abhd-3.2, abt-4, AC3.5, acaa-2, ace-2, acl-7, acox-1.1, acox-1.4, acox-1.6, acox-3, acs-1, act-5, adt-2, alp-1, aman-3, amt-4, apy-1, asg-2, asm-2, asp-2, asp-3, asp-5,
B0252.1, B0303.11, B0395.3, bar-1, bas-1, bcat-1, bckd-1B, bli-3, C01B10.3, C05C8.7, C14H10.3, C18B2.5, C26B9.5, C26C6.9, C31H5.6, C38H2.2, C45E5.1, C49C3.9, catp-3, catp-7, cbl-1, cdf-2, cdr-2, cnnm-2, coq-1,
cpr-5, cpt-2, cpt-5, cpz-2, csq-1, ctl-1, ctl-2, ctsa-1.1, ctsa-2, ctsa-3.1, ctsa-4.1, cyp-33C7, cyp-33C9, cyp-33E2, cyp-33E3, cyp-35A2, daf-22, daf-9, dhcr-24, dhp-1, dhs-28, dpyd-1, ech-4, ech-5, elo-6,
ets-4, F09E5.3, F25E2.3, F32H5.1, F35C8.5, F56F10.1, fat-6, fbl-1, fozi-1, fshr-1, fut-8, gas-1, gba-1, gba-4, gcp-2.1, gly-5, gob-1, gon-1, got-1.2, gpd-2, gpdh-2, gsnl-1, gst-10, gstk-1, gta-1,
gtl-1, haao-1, hacl-1, haf-4, haf-9, him-4, hpd-1, hyl-2, inx-16, itr-1, K02F3.2, K02G10.5, K05B2.4, K07E3.4, K12H4.7, kcc-1, kcc-2, klf-1, kmo-1, kqt-2, kynu-1, lfe-2, lonp-2, mans-2, maoc-1,
mlc-1, mlt-7, mrp-3, mxl-3, nas-37, ncr-1, nduf-9, nhr-8, nhr-80, nhx-2, nhx-3, nhx-8, nhx-9, nkb-3, nspg-6, oatr-1, pah-1, pbo-4, pcp-1, pcp-2, pcp-3, pcp-4, pgp-3, prdh-1, prx-11,
prx-13, prx-5, prx-6, ptr-1, pyk-2, R07E3.1, R09F10.1, R102.4, rol-6, sek-4, sek-6, sgk-1, slc-17.6, slc-36.2, slc-9B.2, sma-10, sma-5, smp-2, spl-1, sptl-1, sqt-1, sqt-2, srdh-1, srp-6, strt-10,
T16G12.1, tdo-2, tmem-135, tpi-1, trak-1, twk-34, unc-27, vglu-2, vha-16, vha-20, vha-6, W02B12.1, Y105C5A.24, Y16B4A.2, Y32F6A.4, Y32F6B.1, Y38F2AR.12, Y47G6A.19, Y47G6A.5, Y7A5A.1, Y87G2A.2, zipt-13, zipt-2.1, ZK550.6

Gene list: lipid homeostasis (GO:0055088)
